# abnormal urine calcium level

Organism: Mus musculus (genes given as human orthologs)
Source: Harmonizome dataset MPO Gene-Phenotype Associations
Set type: phenotype
Association: gene-phenotype associations from phenotyping studies of knockout mice
Measurement: association by various assays depending on phenotype

any change in the amount of calcium in the urine (Mammalian Phenotype Ontology, MP_0002985)

Genes (26):
AKR1B1, ATP6V1B1, CASR, CAV1, CLCN5, CLDN16, CLDN2, CLDN4, CRH, CYP24A1, GCM2, GPRC6A, HNF1A, SLC12A1, SLC12A3, SLC26A1, SLC34A1, SLC34A2, SLC34A3, SLC4A1, SLC4A4, STK39, TFAP2B, TRPV5, UMOD,
VDR

Link: http://www.informatics.jax.org/searches/Phat.cgi?id=MP:0002985
